Organism: Mus musculus
Source: MSigDB 2026.2.Mm, Mammalian Phenotype Ontology

Members (89):
Gabrb2, Grxcr2, Lrig1, Gas2, Pcdh15, Cib2, Cldn11, Coch, Pjvk, Pou4f3, Pdzd7, Ercc1, Cep78, Atp2b2, Gata3, Grid1, Dnajc5, Tomt, Ucn, Ildr1, Wbp2, Chrna9, Cobl, Ntrk2, Fscn2,
Loxhd1, Tubb4b, Clrn1, Tecta, Rpl38, Ror1, Cdh23, Gabra5, Hgf, Wfs1, Kcnq1, Thrb, Chd7, Mkks, Whrn, Chrna10, Tectb, Ush1g, Eya4, Scarb2, Slc26a5, Lmna, Casp3, Eps8l2, Tmtc4,
Ceacam16, Kcnq4, Ercc8, Kcnma1, Gabrb3, Marveld2, Tmprss3, Adgrv1, Ush2a, Atoh1, Cacna1d, Strc, Mpzl2, Pknox2, Psap, Ripor2, Ocm, Cdc14a, Pou1f1, Plscr5, Ercc6, Tmem63b, Sobp, S1pr2, Cachd1,
Baiap2l2, Srrm4, Clrn2, Myo7a, Slc19a2, Tshr, Tnfrsf11b, Myo15a, Alg10, Elmod3, Smpx, Cdkn2d, Usp53, Osbpl2

Set: MP_ABNORMAL_OTOACOUSTIC_RESPONSE
anomaly in the acoustic energy produced by the cochlea in the presence or absence of sound stimulation
Exact source: MP:0006336
